# LINC02452

Organism: Homo sapiens
Source: Enrichr library lncHUB lncRNA Co-Expression
Set type: genes whose expression correlates most with the named gene across public RNA-seq samples
Resource: https://amp.pharm.mssm.edu/lnchub/

Genes (100):
- AKAP3 (A-kinase anchoring protein 3)
- PIWIL2 (piwi like RNA-mediated gene silencing 2)
- C19orf85 (chromosome 19 open reading frame 85)
- TBXT (T-box transcription factor T)
- NANOG (Nanog homeobox)
- WDR62 (WD repeat domain 62)
- CPEB1 (cytoplasmic polyadenylation element binding protein 1)
- ERCC6L (ERCC excision repair 6 like DNA helicase)
- PHC1 (polyhomeotic homolog 1)
- POU5F1B (POU class 5 homeobox 1B)
- DDX4 (DEAD-box helicase 4)
- NANOGP8 (Nanog homeobox retrogene P8)
- HERC5 (HECT and RLD domain containing E3 ubiquitin protein ligase 5)
- GDPD4 (glycerophosphodiester phosphodiesterase domain containing 4)
- DCAF4L2 (DDB1 and CUL4 associated factor 4 like 2)
- HDGFL1 (HDGF like 1)
- TUBB8B (tubulin beta 8B)
- KLHL18 (kelch like family member 18)
- IQCF5 (IQ motif containing F5)
- ZNF578 (zinc finger protein 578)
- IL12B (interleukin 12B)
- RPL10L (ribosomal protein L10 like)
- SOWAHD (sosondowah ankyrin repeat domain family member D)
- ZNF676 (zinc finger protein 676)
- GARIN1B (golgi associated RAB2 interactor 1B)
- NANOS3 (nanos C2HC-type zinc finger 3)
- KCNV2 (potassium voltage-gated channel modifier subfamily V member 2)
- MAGEB1 (MAGE family member B1)
- DDX43 (DEAD-box helicase 43)
- HYAL4 (hyaluronidase 4)
- ZNF492 (zinc finger protein 492)
- MYBL2 (MYB proto-oncogene like 2)
- ZNF99 (zinc finger protein 99)
- TSPYL6 (TSPY like 6)
- ANHX (anomalous homeobox)
- FAM124B (family with sequence similarity 124 member B)
- ZNF534 (zinc finger protein 534)
- SALL4 (spalt like transcription factor 4)
- PRR23A (proline rich 23A)
- OOEP (oocyte expressed protein)
- PIM2 (Pim-2 proto-oncogene, serine/threonine kinase)
- RNF17 (ring finger protein 17)
- ZNF705B (zinc finger protein 705B)
- ZNF729 (zinc finger protein 729)
- PTPN12 (protein tyrosine phosphatase non-receptor type 12)
- TBPL2 (TATA-box binding protein like 2)
- ATP11C (ATPase phospholipid transporting 11C (ATP11C blood group))
- ZNF716 (zinc finger protein 716)
- RBMXL2 (RBMX like 2)
- PHTF2 (putative homeodomain transcription factor 2)
- WNT8A (Wnt family member 8A)
- MMP25 (matrix metallopeptidase 25)
- ZAN (zonadhesin)
- UNG (uracil DNA glycosylase)
- DMRT1 (doublesex and mab-3 related transcription factor 1)
- PIWIL1 (piwi like RNA-mediated gene silencing 1)
- ZNF728 (zinc finger protein 728)
- ELAVL2 (ELAV like RNA binding protein 2)
- MSH2 (mutS homolog 2)
- TPTE (transmembrane phosphatase with tensin homology)
- NSMAF (neutral sphingomyelinase activation associated factor)
- KHDC3L (KH domain containing 3 like, subcortical maternal complex member)
- RAB15 (RAB15, member RAS oncogene family)
- ZNF705D (zinc finger protein 705D)
- POU5F1 (POU class 5 homeobox 1)
- DCAF4L1 (DDB1 and CUL4 associated factor 4 like 1)
- DAZL (deleted in azoospermia like)
- FAM222B (family with sequence similarity 222 member B)
- ZFP42 (ZFP42 zinc finger protein)
- L1TD1 (LINE1 type transposase domain containing 1)
- SLC2A14 (solute carrier family 2 member 14)
- DHX33 (DEAH-box helicase 33)
- VRTN (vertebrae development associated)
- ZBTB39 (zinc finger and BTB domain containing 39)
- TCL1A (TCL1 family AKT coactivator A)
- MLNR (motilin receptor)
- LUZP4 (leucine zipper protein 4)
- SPMIP9 (sperm microtubule inner protein 9)
- SLC66A3 (solute carrier family 66 member 3)
- TDRD10 (tudor domain containing 10)
- WDHD1 (WD repeat and HMG-box DNA binding protein 1)
- SOCS4 (suppressor of cytokine signaling 4)
- WDR55 (WD repeat domain 55)
- RBMXL3 (RBMX like 3)
- ERVW-1 (endogenous retrovirus group W member 1, envelope)
- NR6A1 (nuclear receptor subfamily 6 group A member 1)
- CLEC4D (C-type lectin domain family 4 member D)
- MKRN1 (makorin ring finger protein 1)
- TCL1B (TCL1 family AKT coactivator B)
- NLRP9 (NLR family pyrin domain containing 9)
- VENTX (VENT homeobox)
- SPATA22 (spermatogenesis associated 22)
- BEND3 (BEN domain containing 3)
- USP6 (ubiquitin specific peptidase 6)
- CLEC6A (C-type lectin domain containing 6A)
- IQCF1 (IQ motif containing F1)
- TUBB8 (tubulin beta 8 class VIII)
- AEN (apoptosis enhancing nuclease)
- GIP (gastric inhibitory polypeptide)
- IGSF5 (immunoglobulin superfamily member 5)
